# MSpapppap

Organism: Caenorhabditis elegans
Source: Alliance of Genome Resources curated wild-type expression

Embryonic cell of pedigree MSpapppap.

Genes expressed here (3):
- egl-18 (Putative transcription factor egl-18): (Nematoda Life Stage, in situ reporter) PMID:11532911
- hlh-1 (Myoblast determination protein 1 homolog): (Nematoda Life Stage, immunohistochemistry) PMID:2175254
- elt-6 (Transcription factor elt-6): (Nematoda Life Stage, in situ reporter) PMID:11532911

Identifier: WBbt:0005986
Parent terms: is a body wall muscle cell from MS lineage; is a embryonic cell; is a VMR
